# limb-girdle muscular dystrophy

Organism: Homo sapiens
Source: Rat Genome Database disease ontology annotations
Evidence codes: EXP inferred from experiment; IAGP association of genotype and phenotype; ISO sequence orthology; ISS sequence or structural similarity

A muscular dystrophy that is characterized by weakening of the muscles of the hip and shoulders which comprise the limb girdle muscles.

Genes annotated directly (40):
- ANO5 (anoctamin 5): IAGP from ClinVar PMID:25741868; IAGP from ClinVar PMID:31690835
- ASAH1 (N-acylsphingosine amidohydrolase 1): IAGP from ClinVar PMID:22703880
- ATL1 (atlastin GTPase 1): IAGP from ClinVar PMID:25741868
- CACNA1S (calcium voltage-gated channel subunit alpha1 S): IAGP from ClinVar PMID:10074484
- CAPN3 (calpain 3): IAGP from ClinVar PMID:25741868
- CAV3 (caveolin 3): EXP from CTD PMID:12847114; IAGP from ClinVar
- COL6A2 (collagen type VI alpha 2 chain): IAGP from ClinVar PMID:15689448
- COL6A3 (collagen type VI alpha 3 chain): IAGP from ClinVar PMID:25741868
- DES (desmin): EXP from CTD PMID:23687351; IAGP from ClinVar PMID:25741868
- DNAJB6 (DnaJ heat shock protein family (Hsp40) member B6): EXP from CTD PMID:22366786
- DNM2 (dynamin 2): IAGP from ClinVar PMID:16227997
- DNMT1 (DNA methyltransferase 1): IAGP from ClinVar PMID:17576681
- DYSF (dysferlin): IAGP from ClinVar PMID:25741868
- FKRP (fukutin related protein): IAGP from ClinVar; IAGP from ClinVar PMID:11592034; IAGP PMID:14523375
- FKTN (fukutin): IAGP from ClinVar PMID:25741868
- FLNC (filamin C): IAGP from ClinVar PMID:28492532
- GMPPB (GDP-mannose pyrophosphorylase B): IAGP from ClinVar PMID:23768512
- ITGA7 (integrin subunit alpha 7): IAGP from ClinVar PMID:27854218
- LAMA2 (laminin subunit alpha 2): IAGP from ClinVar; IAGP from ClinVar PMID:25741868
- LMNA (lamin A/C): EXP from CTD PMID:10814726; IAGP from ClinVar
- MSTO1 (misato mitochondrial distribution and morphology regulator 1): IAGP from ClinVar PMID:25741868
- MYH7 (myosin heavy chain 7): IAGP from ClinVar PMID:20474083; IAGP from ClinVar PMID:25741868; IAGP from ClinVar PMID:27854218
- MYOT (myotilin): EXP from CTD PMID:21336781; IAGP from ClinVar PMID:25741868
- NEB (nebulin): IAGP from ClinVar PMID:24033266
- PDE1C (phosphodiesterase 1C): IAGP from ClinVar PMID:25741868
- POLG (DNA polymerase gamma, catalytic subunit): IAGP from ClinVar PMID:28492532
- POPDC1 (popeye domain cAMP effector 1): IAGP from ClinVar PMID:25741868
- PYROXD1 (pyridine nucleotide-disulphide oxidoreductase domain 1): IAGP from ClinVar PMID:25741868
- RYR1 (ryanodine receptor 1): IAGP from ClinVar; IAGP from ClinVar PMID:17033962; IAGP from ClinVar PMID:25741868; 1 more
- SCN11A (sodium voltage-gated channel alpha subunit 11): IAGP from ClinVar PMID:25741868
- SCN4A (sodium voltage-gated channel alpha subunit 4): IAGP from ClinVar PMID:25741868
- SGCD (sarcoglycan delta): severity, ISO PMID:10481911
- SGCG (sarcoglycan gamma): ISS from MouseDO
- SLC26A4 (solute carrier family 26 member 4): IAGP from ClinVar PMID:10190331
- SYNE1 (spectrin repeat containing nuclear envelope protein 1): IAGP from ClinVar; IAGP from ClinVar PMID:25741868
- TRAPPC11 (trafficking protein particle complex subunit 11): IAGP from ClinVar PMID:23830518
- TRPV4 (transient receptor potential cation channel subfamily V member 4): IAGP from ClinVar PMID:25741868
- TTN (titin): IAGP from ClinVar; IAGP from ClinVar PMID:23396983; IAGP from ClinVar PMID:23861362
- USP9X (ubiquitin specific peptidase 9 X-linked): IAGP from ClinVar PMID:24607389
- VPS13D (vacuolar protein sorting 13 homolog D): IAGP from ClinVar PMID:25741868

Further genes annotated to more specific terms (76):
- ANXA11 (annexin A11)
- ASTN2 (astrotactin 2)
- AXIN2 (axin 2)
- CHCHD10 (coiled-coil-helix-coiled-coil-helix domain containing 10)
- CLASP1 (cytoplasmic linker associated protein 1)
- CRPPA (CDP-L-ribitol pyrophosphorylase A)
- DAG1 (dystroglycan 1)
- DPM3 (dolichyl-phosphate mannosyltransferase subunit 3, regulatory)
- DSC2 (desmocollin 2)
- DSP (desmoplakin)
- EGF (epidermal growth factor)
- FARS2 (phenylalanyl-tRNA synthetase 2, mitochondrial)
- FBN2 (fibrillin 2)
- FLNA (filamin A)
- FOXRED1 (FAD dependent oxidoreductase domain containing 1)
- HMGCR (3-hydroxy-3-methylglutaryl-CoA reductase)
- HNRNPA1 (heterogeneous nuclear ribonucleoprotein A1)
- HNRNPA2B1 (heterogeneous nuclear ribonucleoprotein A2/B1)
- HNRNPDL (heterogeneous nuclear ribonucleoprotein D like)
- INPP5K (inositol polyphosphate-5-phosphatase K)
- JAG2 (jagged canonical Notch ligand 2)
- L1CAM (L1 cell adhesion molecule)
- LDB3 (LIM domain binding 3)
- LIMS2 (LIM zinc finger domain containing 2)
- LOC126806420
- LOC126806421
- LOC126806422
- LOC126806423
- LOC126806424
- LOC126806425
- LOC126806426
- LOC126806427
- LOC126806428
- LOC126806429
- LOC126806430
- LOC126806431
- LOC126806432
- LOC126806433
- LOC129935182
- LOC129935183
- LOC129935185
- LOC129992585
- LOC130001338
- MTAP (methylthioadenosine phosphorylase)
- NOTCH1 (notch receptor 1)
- PALLD (palladin, cytoskeletal associated protein)
- PARP10 (poly(ADP-ribose) polymerase family member 10)
- PLEC (plectin)
- POGLUT1 (protein O-glucosyltransferase 1)
- POMGNT1 (protein O-linked mannose N-acetylglucosaminyltransferase 1 (beta 1,2-))
- POMGNT2 (protein O-linked mannose N-acetylglucosaminyltransferase 2 (beta 1,4-))
- POMK (protein O-mannose kinase)
- POMT1 (protein O-mannosyltransferase 1)
- POMT2 (protein O-mannosyltransferase 2)
- POPDC3 (popeye domain cAMP effector 3)
- RNU4ATAC (RNA, U4atac small nuclear)
- SFTPC (surfactant protein C)
- SGCA (sarcoglycan alpha)
- SGCB (sarcoglycan beta)
- SLC35D1 (solute carrier family 35 member D1)
- SLC9A6 (solute carrier family 9 member A6)
- SNUPN (snurportin 1)
- SRPK3 (SRSF protein kinase 3)
- SYNE2 (spectrin repeat containing nuclear envelope protein 2)
- TCAP (titin-cap)
- TMEM43 (transmembrane protein 43)
- TNF (tumor necrosis factor)
- TNNI3 (troponin I3, cardiac type)
- TNPO3 (transportin 3)
- TOR1AIP1 (torsin 1A interacting protein 1)
- TRIM32 (tripartite motif containing 32)
- TRIP4 (thyroid hormone receptor interactor 4)
- TSPAN1 (tetraspanin 1)
- TTN-AS1 (TTN antisense RNA 1)
- VCP (valosin containing protein)
- VDR (vitamin D receptor)

Identifier: DOID:11724
Synonyms: Erb's muscular dystrophy; Leyden-Mbius muscular dystrophy; limb-girdle muscular dystrophies; Limb-Girdle Syndrome; myopathic limb-girdle syndrome
Parent terms: is a muscular dystrophy
Child terms with annotated genes: inclusion body myopathy with Paget disease of bone and frontotemporal dementia (6); congenital muscular dystrophy with cataracts and intellectual disability (1); diaphyseal medullary stenosis with malignant fibrous histiocytoma (1); epidermolysis bullosa simplex with muscular dystrophy (3); autosomal dominant limb-girdle muscular dystrophy (10); autosomal recessive limb-girdle muscular dystrophy (74); Dysferlinopathy (1); Congenital Muscular Dystrophy, Davignon-Chauveau Type (1)
